Set: epithelial cell migration
Species: Homo sapiens
Database: Harmonizome dataset GO Biological Process Annotations 2025
Description: The orderly movement of an epithelial cell from one site to another, often during the development of a multicellular organism. (Gene Ontology, GO_0010631)
Link: http://amigo.geneontology.org/amigo/term/GO:0010631
Set type: biological process
Association: gene-biological process associations from curated gene annotations
Measurement: association by literature curation

Genes (18):
- ANLN (anillin, actin binding protein)
- DAAM2 (dishevelled associated activator of morphogenesis 2)
- FAT2 (FAT atypical cadherin 2)
- FERMT1 (FERM domain containing kindlin 1)
- KANK1 (KN motif and ankyrin repeat domains 1)
- KANK2 (KN motif and ankyrin repeat domains 2)
- KIT (KIT proto-oncogene, receptor tyrosine kinase)
- KRT16 (keratin 16)
- KRT2 (keratin 2)
- LRG1 (leucine rich alpha-2-glycoprotein 1)
- NANOS1 (nanos C2HC-type zinc finger 1)
- PKN1 (protein kinase N1)
- PKN2 (protein kinase N2)
- PKN3 (protein kinase N3)
- ROCK1 (Rho associated coiled-coil containing protein kinase 1)
- SMAD4 (SMAD family member 4)
- TESK1 (testis associated actin remodelling kinase 1)
- ZEB2 (zinc finger E-box binding homeobox 2)
